Transcription factor: DR1 (down-regulator of transcription 1)
Species: Homo sapiens
Database: ChEA3 tissue library, ovary
Content: genes co-expressed with the factor in samples of this tissue

Co-expressed genes (300):
GBP1P1, KDM3A, FTO, CROCCP3, HTN3, MLLT3, ZNF141, NADK2, TTC1, OAZ1, CHMP3, PACRGL, EFHD2, SLC25A48, BCAP31P1, CSNK1A1, ORC4, VIRMA, MTMR12, PLAA, LPAR4, PCDHGA12, RUFY3, RP11-724O16.1, RP11-354K4.1,
GPR85, AP002962.1, NCALD, APOBEC3G, GDPGP1, CSNK1E, COX7B, SULT1B1, DRC11, ABR, RPP14, CDC73, TAS2R30, SHISA9, ZFP37, NEUROD1, TRIM22, PRR19, PAQR7, KCNAB1, HEPACAM, C3, RPL6P27, EVC2, SLC39A6,
KCNJ3, TCTN1, USP17L24, USP17L25, USP17L26, FAM124B, FSD2, DDX59, AKAP4, FES, GMPS, STARD8, APOBEC3C, RP11-562A8.1, SUDS3P1, PTCH2, GPR157, RP11-38O23.4, LRRC69, NEDD4, CHCHD3, UBE2Q2P10, CFAP54, AKR1B1P7, VPS41,
SENP6, ADAM32, CD209, GOLPH3L, KCNJ2, RPSAP48, ZNF726, RP11-162O14.1, RP11-162O14.2, RAB12, CEP350, SLC71A3P, TMEM45A, PHKA1P1, ATG7, RP11-535M15.2, TPH2, RP11-489M13.1, KLHL33, ATPAF1, CTD-2026D20.3, AC013470.8, NDUFB5P1, GEMIN6, CRYBB2P1,
SLC18A1, KAT7, RTL5, TUT7, RP11-673D15.8, GPM6A, BCL6, RP11-10O17.1, RP11-47I22.4, GUSBP5, ZNF785, DNTTIP2, NANOGP1, SPP2, SLC24A2, AC091493.1, SLFN12L, POGLUT2P1, DRC3, HNRNPK, SLITRK5, AC006427.2, NLRP8, ZNF302, GLUD1P2,
REDIC1, PTPN18, MARCKSL1P2, KAT14, RP11-749H20.3, SLFN5, ZNF611, LDHAL6CP, SLC38A6, ZNF670-ZNF695, MRPL28, DPCD, GTF2IRD1P1, GRAMD4P3, KNTC1, JADE2, ANGEL2, RPF1, NCBP2AS2, PDXDC2P, HSP90AA1, TMCO5B, HIF3A, BRAFP1, GS1-124K5.10,
TBR1, CFLAR, NDUFB4, FNBP4, RPS20P22, ZNF397, NME7, RP4-635A23.4, CCDC163, SRSF11, TBCK, TMEM212, NICN1, PSPC1P1, TMEM182, AC156455.2, HTRA4, ZNF66, NPM1P27, TMEM131L, GPR137C, MDM4, CCDC90B, RPL14P1, CTD-2049O17.1,
BRD7P2, LTBP2, KRT19P2, OR5M6P, LILRB4, FAUP1, DROSHA, CEACAM1, SPPL2B, IFT54, TLK2, RP11-161H23.10, PPP1R3C, ZNF480, STAG3L4, FAM184A, FAM161B, TAS2R43, SLC4A1, KPNA5, FRG1KP, EI24, ATP7B, POLR3D, PCDHGB6,
ZDHHC15, COG7, CCR4, RBM4B, OR7E94P, ZNF233, COPZ2, LST1, AC008686.1, CNNM2, TARS3, AMER3, PRORY, RP11-346M5.1, PHF2, AC005752.10, MS4A7, DCANP1, FAM47E, CTD-2012J19.1, PDCD6IPP1, HTN1, SH3D19, RP11-307A17.2, RP1-296G17.3,
ALG14, GPR35, LRRC19, RP11-578F21.1, PPP1R14BP2, DCAF5, CNN3, RP11-140L24.4, HSPA8P9, ESF1, TUBE1, USP17L21, RP11-617J18.1, ZC3H13, MTND4P35, ASPA, ATAD3C, SLC24A3, ETFBKMT, CTAGE9, AC005822.1, C20orf96, RP1-145M24.1, RPS4XP22, DZANK1,
PNN, FBXW7, RP13-383K5.4, MTRFR, CPQ, NIFKP4, MTX2, ZSWIM5, ERCC4, PARP15, CYSLTR1, PTMAP3, TAS2R31, RP11-1396O13.2, MORC4, AC016734.2, PRRG3, SUDS3, RP11-597A11.4, FAM86EP, MTCO1P1, RP13-39P12.2, MSX1, ST13P15, CCDC13,
MPHOSPH9, AKR1B1P1, BAIAP2L1, ZNF70, RPS6P20, SLC14A1, SHOX, DSC2, ZPR1, CTC-543D15.1, ZNF559-ZNF177, ZNF284, RP3-407E4.3, ZNF69, SUMO2P1, STMN4, ZNF532, RNF5P1, SCGB3A2, MAP3K7CL, THAP12P3, SAR1A, LILRA5, TMEM107, GPANK1
